GO0005100 rho gtpase activator activity
Homo sapiens, miEAA, miRWalk GO mature

microRNAs (48):
hsa-let-7b-5p, hsa-let-7d-5p, hsa-let-7e-5p, hsa-miR-1-3p, hsa-miR-101-3p, hsa-miR-106a-5p, hsa-miR-124-3p, hsa-miR-128-3p, hsa-miR-130b-3p, hsa-miR-145-5p, hsa-miR-149-5p, hsa-miR-155-5p, hsa-miR-15a-5p, hsa-miR-16-5p, hsa-miR-17-5p, hsa-miR-181b-5p, hsa-miR-186-5p, hsa-miR-18a-3p, hsa-miR-18a-5p, hsa-miR-192-5p, hsa-miR-193b-3p, hsa-miR-19b-3p, hsa-miR-200b-3p, hsa-miR-200c-3p, hsa-miR-204-5p,
hsa-miR-20a-5p, hsa-miR-214-3p, hsa-miR-215-5p, hsa-miR-23b-3p, hsa-miR-26b-5p, hsa-miR-296-3p, hsa-miR-29c-3p, hsa-miR-30a-5p, hsa-miR-30c-5p, hsa-miR-320a-3p, hsa-miR-324-3p, hsa-miR-335-5p, hsa-miR-342-3p, hsa-miR-34a-5p, hsa-miR-378a-3p, hsa-miR-378a-5p, hsa-miR-423-5p, hsa-miR-429, hsa-miR-484, hsa-miR-744-5p, hsa-miR-877-3p, hsa-miR-92b-5p, hsa-miR-93-5p
